MAPK10 (mitogen-activated protein kinase 10)
Homo sapiens, KEA3, PTMsigDB library

Content: substrates from PTMsigDB

Substrates (7):
ATN1, APLP2, APP, BID, CDKN1A, NFATC1, MYC
